# Strongylida Infections

Organism: Mus musculus
Source: Rat Genome Database disease ontology annotations
Evidence codes: IEP expression pattern; IMP mutant phenotype; ISO sequence orthology

Infections with nematodes of the order STRONGYLIDA.

Genes annotated directly (11):
- Il33 (interleukin 33): IEP PMID:22331917
- Aicda (activation-induced cytidine deaminase): IMP PMID:23630966
- Il6 (interleukin 6): ISO PMID:26542223
- Il2 (interleukin 2): ISO PMID:26542223
- Il22b (interleukin 22B): ISO PMID:26542223
- Tnf (tumor necrosis factor): ISO PMID:26542223
- Plau (plasminogen activator, urokinase): ISO PMID:18022622
- Il17f (interleukin 17F): ISO PMID:26542223
- Il3 (interleukin 3): IEP PMID:20500666
- Il17a (interleukin 17A): ISO PMID:26542223
- Il22 (interleukin 22): ISO PMID:26542223

Further genes annotated to more specific terms (8):
- Foxp1 (forkhead box P1)
- Il18 (interleukin 18)
- Il1rl1 (interleukin 1 receptor-like 1)
- Il5 (interleukin 5)
- Mag (myelin-associated glycoprotein)
- Mbp (myelin basic protein)
- Mobp (myelin-associated oligodendrocytic basic protein)
- Tff2 (trefoil factor 2 (spasmolytic protein 1))

Identifier: DOID:9003369
Synonyms: Stephanurus dentatus Infection; Stephanurus dentatus Infections; Strongylida Infection; Syngamiases; Syngamiasis
Parent terms: is a Secernentea Infections
Child terms with annotated genes: angiostrongyliasis (6); strongyloidiasis (2); trichostrongyloidiasis (1); Hookworm Infections (3)
